# Lysosomal Membrane (GO:0005765)

Organism: Homo sapiens
Source: Enrichr library GO Cellular Component 2026
Set type: genes annotated to a Gene Ontology cellular component
Resource: http://www.geneontology.org/

Genes (410):
ABCA13, ABCA2, ABCA5, ABCB6, ABCB9, ABCC10, ABCD1, ABCD4, ABHD6, ACP3, AHNAK, ANKFY1, ANPEP, ANXA2, ANXA6, AP1B1, AP1G1, AP1M1, AP1M2, AP1S1, AP1S2, AP1S3, AP2A1, AP2A2, AP2B1,
AP2M1, AP2S1, AP3B1, AP3D1, AP3M1, AP5B1, ARF1, ARF5, ARF6, ARL8A, ARL8B, ARRB1, ATG16L1, ATP10B, ATP11A, ATP11B, ATP11C, ATP13A2, ATP1A1, ATP1B1, ATP6AP1, ATP6AP2, ATP6V0A1, ATP6V0A2, ATP6V0A4,
ATP6V0B, ATP6V0C, ATP6V0D1, ATP6V0D2, ATP6V0E1, ATP6V0E2, ATP6V1A, ATP6V1B2, ATP6V1C1, ATP6V1C2, ATP6V1D, ATP6V1E1, ATP6V1F, ATP6V1G1, ATP6V1H, ATP8A1, ATRAID, ATXN3, AZU1, B2M, B4GALT1, BLOC1S1, BLOC1S2, BORCS5, BORCS6,
BORCS7, BORCS8, BRI3, BST2, C3AR1, CD63, CD68, CD74, CDC50A, CDH1, CDIP1, CEACAM6, CEACAM8, CFTR, CHMP1A, CHMP1B, CHMP2A, CHMP2B, CHMP3, CHMP4A, CHMP4B, CHMP4C, CHMP5, CHMP6, CHMP7,
CKAP4, CLCN3, CLCN4, CLCN5, CLCN6, CLCN7, CLN3, CLN5, CLTA, CLTC, CMTM6, COL6A1, CP, CPNE1, CPNE3, CSF3R, CTNS, CTSA, CTSD, CYB561A3, DAB2, DAGLB, DDOST, DEPDC5, DEPTOR,
DNAJC13, DNAJC5, DPP4, ECE1, EEF1A1, EEF1A2, EGF, ENPEP, ENPP1, FCMR, FFAR4, FLCN, FLOT1, FNIP1, FPR1, GAA, GBA1, GDAP2, GLIPR1, GNA11, GNAI1, GNAI3, GNAQ, GNB1, GNB2,
GNB4, GOPC, GPLD1, GPR137, GPR137B, GPR137C, GPR143, GPR155, GRN, HFE, HGSNAT, HLA-DMA, HLA-DMB, HLA-DOA, HLA-DOB, HLA-DPA1, HLA-DPB1, HLA-DQA1, HLA-DQA2, HLA-DQB1, HLA-DQB2, HLA-DRA, HLA-DRB1, HLA-DRB3, HLA-DRB4,
HLA-DRB5, HLA-F, HPS4, HPS6, HSPA8, IFITM1, IFITM2, IFITM3, IRAG2, IRGM, ITFG2, KCNK6, KICS2, KPTN, KXD1, LAMP1, LAMP2, LAMP3, LAMP5, LAMTOR1, LAMTOR2, LAMTOR3, LAMTOR4, LAMTOR5, LAPTM4A,
LAPTM4B, LAPTM5, LDLR, LITAF, LITAFD, LMBRD1, LNPEP, LPCAT1, LRP1, LRP2, LRRC8A, LRRC8E, LYN, MAGT1, MANBA, MARCHF1, MCOLN1, MCOLN2, MCOLN3, MEAK7, MFSD1, MFSD12, MFSD8, MGST1, MINAR2,
MIOS, MITF, MPEG1, MROH1, MTOR, MYL11, MYO6, MYO7A, NAPG, NCSTN, NDUFC2, NEU1, NEU3, NFAM1, NKG7, NPC1, NPRL2, NPRL3, NSF, OCA2, OCLN, OSBPL10, OSBPL11, OSBPL9, OSTM1,
P2RX4, PCSK9, PGAP6, PI4K2A, PIGR, PIP4P1, PIP4P2, PLA2G4E, PLD1, PLEKHF1, PLEKHM2, PPT1, PRCP, PRMT1, PSAP, PSEN1, RAB14, RAB2A, RAB30, RAB37, RAB39A, RAB3D, RAB44, RAB5C, RAB7A,
RAP1B, RDH14, RHEB, RILP, RMC1, RNASEK, RNF13, RNF152, RNF167, RNF183, RPTOR, RRAGA, RRAGB, RRAGC, SAR1A, SAR1B, SCARB1, SCARB2, SEC13, SEC22B, SEH1L, SESN2, SIDT2, SLC11A1, SLC11A2,
SLC12A4, SLC15A3, SLC15A4, SLC17A5, SLC17A9, SLC26A11, SLC29A3, SLC2A6, SLC2A8, SLC30A10, SLC30A2, SLC30A3, SLC30A4, SLC31A2, SLC35F6, SLC36A1, SLC37A3, SLC38A7, SLC38A9, SLC39A14, SLC39A8, SLC44A2, SLC45A1, SLC46A3, SLC48A1,
SLC49A4, SLC66A1, SLC7A11, SLC7A14, SLCO4C1, SNAP29, SNAP47, SNAPIN, SPAAR, SPAG9, SPG11, SPHK2, SPNS1, SPPL2A, SPPL2B, SPPL2C, STARD3, STARD3NL, STK11IP, STOM, STX17, STX4, STX7, STXBP2, SURF4,
SYNGR1, SZT2, TASL, TBC1D7, TCIRG1, TECPR1, TFE3, TFEB, TLR3, TLR7, TLR8, TLR9, TM4SF5, TM6SF1, TMBIM1, TMEM106B, TMEM150C, TMEM165, TMEM175, TMEM179B, TMEM192, TMEM44, TMEM63A, TMEM63B, TMEM63C,
TMEM79, TMEM9, TMEM9B, TOM1, TPCN1, TPCN2, TRIM23, TRPM2, TSC1, TSC2, UBA1, UBA52, UBXN6, VAMP1, VAMP7, VAMP8, VAPA, VASN, VLDLR, VNN1, VPS11, VPS13A, VPS16, VPS18, VPS33A,
VPS35, VPS39, VPS41, VTI1B, WDR11, WDR24, WDR41, WDR59, WDR81, ZFYVE26
